Organism: Mus musculus
Source: miEAA, GO Annotations indirect mature

microRNAs (10):
- mmu-miR-10a-5p
- mmu-miR-292a-5p
- mmu-miR-3074-1-3p
- mmu-miR-3082-5p
- mmu-miR-339-5p
- mmu-miR-290a-5p
- mmu-miR-706
- mmu-miR-10b-5p
- mmu-miR-466g
- mmu-miR-665-3p

microRNA set: antibacterial innate immune response (GO:0140367)
